low-density lipoprotein particle mediated signaling
Sus scrofa, Gene Ontology annotations

The series of molecular signals mediated by the detection of low-density lipoprotein particle.

Identifier: GO:0055096
Synonyms: low-density lipoprotein mediated signalling; low-density lipoprotein particle mediated signal transduction; low-density lipoprotein particle-mediated signaling
Parent terms: is a lipoprotein particle mediated signaling; part of cellular response to low-density lipoprotein particle stimulus
Aspect: biological process
Evidence codes: IEA electronic annotation

Genes annotated directly (2):
- LPL (lipoprotein lipase): involved in, IEA
- CDH13 (cadherin 13): involved in, IEA
